# Regulatory T(Treg) cell, Lymphoid tissue, Peripheral T-cell lymphoma

Organism: Homo sapiens
Source: CellMarker 2.0
Tissue: Lymphoid tissue
Condition: Peripheral T-cell lymphoma

Marker genes (1):
- FOXP3 (forkhead box P3): experiment (PMID 31488561)

Cell Ontology: CL:0000815
Papers: Defining signatures of peripheral T-cell lymphoma with a targeted 20-marker gene expression profiling assay. Haematologica 2019 (PMID 31488561)
